Organism: Homo sapiens
Source: Enrichr library Rummagene signatures
Set type: gene sets mined from supplementary tables of open-access papers
Resource: https://rummagene.com/

Labelled down (180):
ABCA12, ACP3, ADAP1, ADM2, ALDH1L2, ANKFN1, AQP5, ARHGAP40, ASIC2, ASNS, ATP10B, ATP12A, BLTP3A, BNIPL, CA9, CACNA1D, CACNG4, CALML5, CBS, CDH16, CEBPA, CES2, CES3, CHAC1, CHI3L1,
CKB, CKMT1A, CKMT1B, CLDN17, CNFN, CRCT1, CTH, CYP26B1, CYP2D6, CYP2D7, CYP2W1, DAPL1, DDIT4, DGCR6, DGCR6L, DIPK1B, DLX3, DLX5, DSG1, DUSP2, E2F2, ECM2, EFNA3, EGR1, EIF1AX,
EIF1AY, ELF5, EPHA4, EPHB6, EPHX3, FGD3, FLG2, FLVCR2, FMO3, FOXN1, FPR1, FRY, GDPD3, GJC2, GPT2, GRHL1, GUCY1B1, HAS1, HES5, HLA-DRB1, HLA-DRB3, HLA-DRB4, HLA-DRB5, HORMAD1, HUNK,
IGFBP2, IGLON5, INHBE, IZUMO1, JAM3, JDP2, KALRN, KCNC3, KIT, KLK10, KLK12, KLK13, KLK8, KLK9, KPRP, KRT4, KRTDAP, KSR1, LIPK, LMO7, LRAT, LRRC37A, LRRC37A2, LRRC37A3, LRRC37B,
LY6G6C, MAB21L4, MKX, MMP16, MPIG6B, MSLN, MUC15, MUC16, NCCRP1, NLGN4X, NLGN4Y, NMU, NPR3, NUP210, NWD2, OTOP2, PAG1, PALMD, PCSK6, PLEKHA7, PNLDC1, PNMA2, PPBP, PRIMA1, PRKG1,
PRMT8, PRODH, PRRT4, PRSS27, PSAT1, PTPRS, RBBP8NL, SAMD11, SCEL, SHF, SLC15A1, SLC34A3, SLC4A5, SLC60A1, SLIT1, SLITRK6, SLPI, SOD3, SPACA4, SPINK5, SPRR1A, SPRR1B, SPRR2A, SPRR2B, SPRR2D,
SPRR2E, SPRR2F, SPRR2G, SPTBN2, STC2, SULT2B1, SYBU, TGM1, TMEM79, TMPRSS11B, TMPRSS11F, TMPRSS13, TNNC1, TNNI2, TP73, TRIM2, TRPV6, TSPAN33, TTC39A, TUBE1, ULBP1, ULBP2, ULBP3, USP9Y, VLDLR,
WASH2P, WASH3P, WASH4P, WASH6P, WASHC1

Set: PMC4618526-pone.0140979.s002.xlsx-down Reg Genes CF Vs CTRL-ID Ensembl
Study: PMC4618526
